5-hydroxy-L-tryptophan decarboxylase activity
Sus scrofa, Gene Ontology annotations

Catalysis of the reaction: 5-hydroxy-L-tryptophan + H+ = CO2 + serotonin.

Identifier: GO:0036467
Parent terms: is a aromatic-L-amino-acid decarboxylase activity
Aspect: molecular function
Evidence codes: EXP inferred from experiment; IEA electronic annotation

Genes annotated directly (1):
- DDC (dopa decarboxylase): enables, EXP PMID:8670114; IEA
